Organism: Homo sapiens
Source: miEAA, NPInter precursor

microRNAs (3):
- hsa-mir-150
- hsa-mir-181d
- hsa-mir-181c

microRNA set: NONHSAG037496
